fatty acid 2-hydroxylase activity
Drosophila melanogaster, Gene Ontology annotations

Catalysis of the hydroxylation of the C-2 position in a fatty acid. The 2-hydroxylation may occur on free fatty acids or within the fatty acyl chain of a sphingolipid.

Identifier: GO:0080132
Synonyms: fatty acid alpha-hydroxylase activity
Parent terms: is a oxidoreductase activity, acting on paired donors, with incorporation or reduction of molecular oxygen, another compound as one donor, and incorporation of one atom of oxygen
Child terms with annotated genes: free fatty acid 2-hydroxylase activity (1); 4-hydroxysphinganine ceramide fatty acyl 2-hydroxylase activity (1)
Aspect: molecular function
Evidence codes: IBA biological aspect of ancestor; IEA electronic annotation; IMP mutant phenotype

Genes annotated directly (1):
- Fa2h (Fatty acid 2-hydroxylase): enables, IMP PMID:20940226; IEA; IBA
